Organism: Caenorhabditis elegans
Source: WormBase phenotype annotations

Genes whose perturbation gives this phenotype (1):
- nrde-3 (Nuclear RNAi defective-3 protein): (allele) WBPaper00032049

Phenotype: pre mRNA levels increased
Animals exhibit an increase in the levels of nuclear mRNA species compared to control.
Identifier: WBPhenotype:0001777
Parent terms: is a RNA expression variant
